PMC5848449-13071 2018 2754 MOESM3 ESM.xlsx-differentially Expressed-Up-Regulated In Control Monolayers
Homo sapiens, Enrichr library Rummagene signatures

Study: PMC5848449
Set type: gene sets mined from supplementary tables of open-access papers
Resource: https://rummagene.com/

Labelled up (386):
HSP90AA4P SPAG6 AGO1 CTSV RNASEH2A TMOD3 MRPS9 TNFAIP8 OCA2 IFIT1B P4HA1 CNDP1 GPI DNAJB13 XRCC6 CTNNB1 LNPEP FNTB ENHO GNA14 GSS CAPN7 RSAD2 TRAP1 WNT10B
ATG2A EFEMP1 HNF4A CWF19L2 SRI CERS4 AIF1 LPIN3 CAPN1 CAT CCPG1 IVD DPYD TOMT CIRSR STAT1 AQP3 FUT1 BEX2 SPATA20 NPEPL1 DHRS4L2 ATG7 BTG1 TMSB4X
HSP90AA1 FGL2 CAMK2D PLCD1 ADI1 HYAL1 KCTD1 EFNA1 CDH11 TFIP11 PEX6 CTSB CNDP2 TXN2 HDDC3 BEX1 TBCD SH3GLB1 STX6 OPTN COMMD10 RIGI MYD88 ADAMTS1 TRA2A
PCED1A CRYZL1 GBP2 CAMK2G F2R PRKCSH MED21 ALG9 APOBEC3H SELENOP KCNE3 ANAPC16 NRBP1 SMYD2 APOBEC3F GHITM FTL PBX2 TMEM63A BCAS1 SCCPDH GBP1 TPRG1L CCDC91 ATG4C
SLC7A4 TXNIP SFT2D2 DDIT4 ATP5MGL HYKK MAGED1 BLOC1S5 IRF7 PEX3 INPP5K CDKN2A SLC46A3 ACOT13 OAS2 TLR1 SLC2A2 CYB5A NUCB1 MRPL2 ECH1 MTCH1 PKIG BBS4 CDK5
IGFBP7 GRN ASCC1 MX2 CLDN8 ACTR2 ENG SNX6 PLIN2 FRRS1 GALM NIT2 HPS3 PITX2 TRPV4 TLR3 ANGPTL7 USF1 GABBR1 TPM1 GLRX3 RPS6KA1 CSTF3 ALDH2 CIRBP
GBA1 ZER1 PHGDH RAB10 TPD52 GBP3 OLR1 PSEN1 CIDEA EPHX1 HSP90AB3P PFKM FAM107A SLC7A7 RIT1 YIF1B OAS1 TMEM59 TRPC1 USP19 SIRT2 NAMPT SLPI ZC4H2 IL4R
NAXD IGFBP5 TMX4 ARHGEF2 SCP2 OXSR1 DYNC2LI1 ALDOC PIK3C3 EHMT2 TNFSF10 DECR1 APOBEC3G LOX PCK2 AKAP3 ACSS2 ACAA2 HNRNPM ARAF DHRS4L1 DDR1 CHURC1-FNTB SLC35F5 PPP2CA
SUDS3 SOCS5 PPARD ETFB SCARB2 TCN2 ZC3HAV1 OLFML2A ATP9A MPI YIPF3 MX1 PRKAG1 CD82 APC2 PMEPA1 PRDX5 HNMT SCNN1A ACADS CCNG1 MTMR11 AP1M1 SNAPIN PDZK1IP1
MDK RENBP COMT IL13RA1 DYNC1I2 CRACR2B FECH WFDC1 PCBD1 HHEX KRCC1 PLD3 ACSL3 DHRS4 HNF1B PRDX2 CP PEX2 CROT RNASEL GUSB MAPK1 GATA3 DHX58 FTH1
SYK PC ATP1A1 NCK1 BMP4 ATP6V1A ACY1 NHERF1 GOT2 ZNF395 CDKN2B CD59 FBXL4 SIRT3 GNAI2 CASP1 CTSL NCOA1 RTF2 MFSD6 TGFB1 PPP6C TSPAN3 TSPO ATP5MC3
ANXA8L1 ATG9A GFAP BPHL MASP2 IGF1R FIG4 QDPR LACTB APEH GEMIN8 LRTOMT SYNJ2BP ADGRG1 ACOX1 MUC20 STAT2 HEXA CALM3 KRT8 SEC23B ANXA8 SMAD7 SULT2B1 VCP
APOBEC3B SCD LDHA COPG2 HK1 FBXO32 HOPX TSPAN1 ADSL APP SUCLG1 TPI1 VPS45 AIFM1 BRCC3 CDC42 LIPA COPB1 GSTZ1 HSD17B4 HSP90AB1 CD70 DIAPH1 TEX9 ATP5MG
SAT2 HEXB ATP2B1 APLP2 ITPK1 CAST TP53 SIRT1 DCAF8 CTSA FZD2 JAK1 KHDRBS1 CCR1 NR2F2 CPNE1 IFIT1 HACL1 COX6C LIMS1 IKBIP DHRS7 HSH2D TDP2 SKP2
TYK2 OAZ2 ACO2 DMBT1 APOBEC3D CC2D1A CASP8 SMAD9 PSME1 STARD10 SMAD3 ANXA4 HES1 GNPAT ZFP64 AP2B1 ACSL1 PGM1 SLC44A4 ERLIN2 PYGL CFAP263 SUMF1 GALNS MOCS2
FBXO21 SLC27A1 INTS3 DHRS11 ARHGAP8 KLF10 PTEN MAP1LC3A PLRG1 SKIC2 FPGT
